Microcebus tavaratra: curated Gene Ontology annotations
Source: UniProt-GOA
Evidence codes: ISS sequence or structural similarity

mitochondrial inner membrane (cellular component, GO:0005743)
- MT-CO2 (Cytochrome c oxidase subunit 2): located in, ISS

respiratory chain complex IV (cellular component, GO:0045277)
- MT-CO2: part of, ISS

cytochrome-c oxidase activity (molecular function, GO:0004129)
- MT-CO2: enables, ISS; contributes to, ISS
